Fine Tremor
Homo sapiens, DisGeNET, curated associations

UMLS: C0234373
Class: Sign or Symptom

Associated genes (9):
- ACHE (acetylcholinesterase (Yt blood group)): score 0.30; CTD; 1 papers
- ADORA2A (adenosine A2a receptor): score 0.30; CTD; 1 papers
- ADRB2 (adrenoceptor beta 2): score 0.30; CTD; 4 papers
- ATP7A (ATPase copper transporting alpha): score 0.30; CTD; 1 papers
- CHRM4 (cholinergic receptor muscarinic 4): score 0.30; CTD; 1 papers
- CYP2D6 (cytochrome P450 family 2 subfamily D member 6 (gene/pseudogene)): score 0.30; CTD; 1 papers
- HTR1A (5-hydroxytryptamine receptor 1A): score 0.30; CTD; 1 papers
- SCN8A (sodium voltage-gated channel alpha subunit 8): score 0.30; CTD; 1 papers
- TRH (thyrotropin releasing hormone): score 0.30; CTD; 2 papers
